Organism: Homo sapiens
Source: Probes & Drugs

Targets (13):
- FFP: biochemical pActivity 4.05
- KMT2A (lysine methyltransferase 2A): biochemical pActivity 4.95
- MAOB (monoamine oxidase B): biochemical pActivity 5.28
- MAPT (microtubule associated protein tau): biochemical pActivity 4.8
- MEN1 (menin 1): biochemical pActivity 4.95
- NFKB1 (nuclear factor kappa B subunit 1): biochemical pActivity 5.95
- NFKB2 (nuclear factor kappa B subunit 2): biochemical pActivity 5.95
- NPC1 (NPC intracellular cholesterol transporter 1): biochemical pActivity 5.35
- PKM (pyruvate kinase M1/2): biochemical pActivity 4.75
- RAB9A (RAB9A, member RAS oncogene family): biochemical pActivity 5.45
- RELA (RELA proto-oncogene, NF-kB subunit): biochemical pActivity 5.95
- RORC (RAR related orphan receptor C): biochemical pActivity 6.05
- SMN1 (survival of motor neuron 1, telomeric): biochemical pActivity 4.45

Compound: PD228424
